Organism: Xenopus laevis
Source: Alliance of Genome Resources disease annotations
Evidence codes: IEA electronic annotation

Associated genes (4):
- hdac4.L (histone deacetylase 4 L homeolog): implicated via orthology, IEA based on HDAC4 (Hsa)
- hdac4.S (histone deacetylase 4 S homeolog): implicated via orthology, IEA based on HDAC4 (Hsa)
- mc4r.L (melanocortin 4 receptor L homeolog): implicated via orthology, IEA based on MC4R (Hsa)
- mc4r.S (melanocortin 4 receptor S homeolog): implicated via orthology, IEA based on MC4R (Hsa)

Further genes annotated to more specific terms (9):
- nr3c1.L (nuclear receptor subfamily 3 group C member 1 L homeolog)
- akap6.S (A-kinase anchoring protein 6 S homeolog)
- clcn6.L (chloride channel, voltage-sensitive 6 L homeolog)
- nr3c1.S (nuclear receptor subfamily 3 group C member 1 S homeolog)
- comt.2.S (catechol-O-methyltransferase gene 2 S homeolog)
- igfals.L (insulin like growth factor binding protein acid labile subunit L homeolog)
- comt.L (catechol-O-methyltransferase L homeolog)
- akap6.L (A-kinase anchoring protein 6 L homeolog)
- comt.S (catechol-O-methyltransferase S homeolog)

Disease: eating disorder
A disease of mental health that is characterized by abnormal eating habits that may involve either insufficient or excessive food intake to the detriment of an individual's physical and emotional health.
Identifier: DOID:8670
Synonyms: appetite disorder; appetite disorders; Eating Disorders; Feeding and Eating Disorders; feeding disorder; feeding disorders
Parent terms: is a disease of mental health
Child terms with annotated genes: neuronal ceroid lipofuscinosis 15 (1); bulimia nervosa (3); anorexia nervosa (5)
